# mir-664

Organism: Rattus norvegicus
Source: miEAA, miRBase Family precursor

microRNAs (2):
- rno-mir-664-1
- rno-mir-664-2
